Organism: Mus musculus
Source: miEAA, GO Annotations indirect mature

microRNAs (3):
- mmu-miR-146a-5p
- mmu-miR-544-5p
- mmu-miR-669e-5p

microRNA set: G protein-coupled receptor signaling pathway coupled to cGMP nucleotide second messenger (GO:0007199)
